Hepatic impairment
Homo sapiens, DisGeNET, all sources

UMLS: C0948807
Class: Disease or Syndrome

Score below 0.1, mostly text-mined (9):
BCL2, CYP2D6, DYRK1A, ERBB2, NR3C2, NOTCH1, SLCO1B1, ANGPTL4, PCSK9
